# GOBP_ARACHIDONATE_METABOLIC_PROCESS

Organism: Mus musculus
Source: MSigDB 2026.2.Mm, GO biological process

arachidonate metabolic process

Members (89):
Ptgds, Cyp2c55, Ptgis, Cyp2d22, Alox15, Cyp2c68, Cyp4f15, Ahr, Fabp1, Cyp4a32, Sigmar1, Mgll, Cyp2s1, Cyp2d26, Cyp2e1, Cyp1a2, Cyp4f18, Cyp2b19, Cyp2c50, Daglb, Cyp4a31, Cyp2b10, Ptges3, Ephx1, Cyp2c29,
Cyp2c54, Cyp2u1, Cyp2d34, Dagla, Cyp2d10, Ptges2, Pla2g2f, Cyp2j11, Hpgds, Cyp2c40, Cyp2t4, Cyp2d11, Cyp4a29, Sphk1, Cyp2a12, Cyp2j12, Cyp2c39, Cyp2c67, Cyp2c66, Gpx1, Cyp4f14, Sco1, Cthrc1, Cyp2c37, Cyp2j7,
Aloxe3, Alox12, Cyp2c70, Pnpla8, Cyp2j13, Cyp2b9, Prxl2b, Alox12b, Ptgs1, Cyp2c38, Cyp2c65, Cyp2j9, Cyp2c69, Alox12e, Cyp4a12a, Fads1, Alox5, Scp2, Gpx4, Cyp2a4, Ptges, Cyp2c23, Cyp2a5, Pla2g4a, Cyp1b1,
Cyp2j5, Cyp4a30b, Cyp4a14, Cyp4a12b, Cyp2d9, Cyp4f40, Alox8, Cyp2b23, Cyp2j6, Ptgs2, Cyp2j8, Mgst3, Cyp2f2, Cyp4a10

Exact source: GO:0019369
